TACC3
Homo sapiens, Harmonizome dataset Pathway Commons Protein-Protein Interactions

transforming, acidic coiled-coil containing protein 3. This gene encodes a member of the transforming acidic colied-coil protein family. The encoded protein is a motor spindle protein that may play a role in stabilization of the mitotic spindle. This protein may also play a role in growth a differentiation of certain cancer cells. [provided by RefSeq, Nov 2011] (NCBI Entrez Gene Database, 10460)

Link: http://www.ncbi.nlm.nih.gov/gene/10460
Set type: interacting protein
Association: protein-protein associations from low-throughput or high-throughput protein-protein interaction data
Measurement: association by data aggregation

Genes (47):
SRXN1, KIFC3, NUF2, GANAB, KAT2B, RAB14, CDH1, APC, CPLX1, NDEL1, CLTCL1, RAE1, THAP11, HSF2, AURKA, ZNRD2, RAD23B, ARNT2, TPM2, SPC24, PAICS, AHCYL1, DSN1, HSF1, SEC23A,
EPS15, RAD23A, UBC, EPS15L1, CLTA, OGT, PMF1, UBA2, AKAP9, DYNC1H1, MBD2, SNW1, EDEM3, KAT2A, CKAP5, NDC80, KNL1, ILK, PRKCSH, TTF2, SEC24A, CLTC
